ABITRAM (Homo sapiens): relations recorded in curated interaction databases

ABITRAM interacts with AGRN (BioGRID) [PMID 29872149]; ATP6V0D2 (BioGRID) [PMID 33961781]; C4orf19 (IntAct/BioGRID) [PMID 32296183]; CBY1 (IntAct/BioGRID) [PMID 28514442]; FYN (BioGRID) [PMID 33961781]; HMBOX1 (IntAct/BioGRID) [PMID 25416956, 32296183]; LYN (BioGRID) [PMID 33961781]; MESD (IntAct/BioGRID) [PMID 32296183]; MRFAP1 (BioGRID) [PMID 33961781]; POTEF (IntAct/BioGRID) [PMID 28514442, 33961781]; PUS10 (IntAct/BioGRID) [PMID 26344197, 28514442, 32296183, 33961781, 35831314]; TAOK1 (IntAct/BioGRID) [PMID 28514442, 33961781]; TAOK2 (IntAct/BioGRID) [PMID 28514442, 33961781]; ZHX2 (IntAct/BioGRID) [PMID 28514442, 33961781].